# resistance to chemicals: decreased (calcium dichloride)

Organism: Saccharomyces cerevisiae S288C
Source: Saccharomyces Genome Database phenotype annotations

Genes whose perturbation gives this phenotype (240):
- ACO1: null, homozygous diploid, systematic mutation set, strong growth defect PMID:16729036; null, systematic mutation set PMID:23026396
- ADA2: null, homozygous diploid, systematic mutation set, strong growth defect PMID:16729036
- AKR1: null, homozygous diploid, systematic mutation set, strong growth defect PMID:16729036; null, systematic mutation set PMID:23026396
- APL6: null, homozygous diploid, systematic mutation set, strong growth defect PMID:16729036; null, systematic mutation set PMID:23026396
- APS3: null, homozygous diploid, systematic mutation set, strong growth defect PMID:16729036; null, systematic mutation set PMID:23026396
- ARG82: null, homozygous diploid, systematic mutation set, strong growth defect PMID:16729036; null, systematic mutation set PMID:23026396
- ARP5: null, classical genetics PMID:18628907
- ATG16: null, homozygous diploid, systematic mutation set, moderate growth defect PMID:16729036
- ATP2: null, homozygous diploid, systematic mutation set, strong growth defect PMID:16729036
- ATX1: null, homozygous diploid, systematic mutation set PMID:24360837
- BFR1: null, homozygous diploid, systematic mutation set, strong growth defect PMID:16729036
- BRE1: null, classical genetics PMID:18628907
- BRO1: null, homozygous diploid, systematic mutation set, strong growth defect PMID:16729036; null, systematic mutation set PMID:23026396
- BST1: null, homozygous diploid, systematic mutation set, strong growth defect PMID:16729036
- BUD14: null, homozygous diploid, systematic mutation set, moderate growth defect PMID:16729036
- CCC2 (Cu(2+)-transporting P-type ATPase CCC2): null, homozygous diploid, systematic mutation set PMID:24360837
- CCZ1: null, classical genetics PMID:10407278; null, systematic mutation set PMID:23026396
- CDC40: null, homozygous diploid, systematic mutation set, moderate growth defect PMID:16729036
- CDC73: null, homozygous diploid, systematic mutation set, moderate growth defect PMID:16729036; null, systematic mutation set PMID:23026396
- CHC1: null, systematic mutation set PMID:23026396
- CHS5: null, homozygous diploid, systematic mutation set, strong growth defect PMID:16729036; null, systematic mutation set PMID:23026396
- CKB1: null, homozygous diploid, systematic mutation set, strong growth defect PMID:16729036; null, systematic mutation set PMID:23026396
- CLC1 (clathrin light chain CLC1): null, homozygous diploid, systematic mutation set, moderate growth defect PMID:16729036
- CRZ1: null, homozygous diploid, systematic mutation set, strong growth defect PMID:16729036; null, systematic mutation set PMID:23026396; null, homozygous diploid, systematic mutation set PMID:24360837; 1 more
- CSG2: unspecified, homozygous diploid PMID:3531397; unspecified, homozygous diploid PMID:8125941; null, homozygous diploid, systematic mutation set, strong growth defect PMID:16729036; 2 more
- CTF8 (Ctf8p): null, homozygous diploid, systematic mutation set, moderate growth defect PMID:16729036
- CTK2: null, classical genetics PMID:18628907
- CTK3: null, homozygous diploid, systematic mutation set, moderate growth defect PMID:16729036
- CYK3: null, homozygous diploid, systematic mutation set, moderate growth defect PMID:16729036; null, systematic mutation set PMID:23026396
- DEP1: null, homozygous diploid, systematic mutation set, strong growth defect PMID:16729036; null, systematic mutation set PMID:23026396
- DFG16: null, systematic mutation set PMID:23026396
- DHH1 (DExD/H-box ATP-dependent RNA helicase DHH1): null, homozygous diploid, systematic mutation set, moderate growth defect PMID:16729036; null, systematic mutation set PMID:23026396
- DID2: null, homozygous diploid, systematic mutation set, strong growth defect PMID:16729036
- DID4: null, homozygous diploid, systematic mutation set, strong growth defect PMID:16729036; null, systematic mutation set PMID:23026396
- DOA4: null, homozygous diploid, systematic mutation set, strong growth defect PMID:16729036
- DST1: null, homozygous diploid, systematic mutation set, strong growth defect PMID:16729036; null, systematic mutation set PMID:23026396
- ELF1: null, homozygous diploid, systematic mutation set, moderate growth defect PMID:16729036; null, systematic mutation set PMID:23026396
- ELM1: null, homozygous diploid, systematic mutation set, strong growth defect PMID:16729036
- ELO3: null, homozygous diploid, systematic mutation set, strong growth defect PMID:16729036; null, systematic mutation set PMID:23026396
- EOS1: null, homozygous diploid, systematic mutation set, strong growth defect PMID:16729036; null, systematic mutation set PMID:23026396
- ERG24: null, homozygous diploid, systematic mutation set, strong growth defect PMID:16729036
- ERG3: null, homozygous diploid, systematic mutation set, strong growth defect PMID:16729036; null, systematic mutation set PMID:23026396
- ERG4: null, homozygous diploid, systematic mutation set, moderate growth defect PMID:16729036
- FAB1: null, classical genetics, permissive temperature (23°C) PMID:7663021
- FAT1: null, homozygous diploid, systematic mutation set, moderate growth defect PMID:16729036
- FET3: null, homozygous diploid, systematic mutation set PMID:24360837
- FYV4: null, homozygous diploid, systematic mutation set, strong growth defect PMID:16729036; null, systematic mutation set PMID:23026396
- FYV6: null, homozygous diploid, systematic mutation set, moderate growth defect PMID:16729036
- GAS1: null, homozygous diploid, systematic mutation set, strong growth defect PMID:16729036
- GDT1: null, homozygous diploid, systematic mutation set, strong growth defect PMID:16729036; null, systematic mutation set PMID:23026396
- GET2: null, homozygous diploid, systematic mutation set, strong growth defect PMID:16729036; null, systematic mutation set PMID:23026396
- GPD1: null, homozygous diploid, systematic mutation set, strong growth defect PMID:16729036; null, systematic mutation set PMID:23026396
- GPH1: null, systematic mutation set PMID:23026396
- GUP1: null, homozygous diploid, systematic mutation set, strong growth defect PMID:16729036
- HEF3: null, heterozygous diploid, systematic mutation set PMID:24360837
- HOG1: null, homozygous diploid, systematic mutation set, strong growth defect PMID:16729036; null, systematic mutation set PMID:23026396
- HSL1: null, homozygous diploid, systematic mutation set, strong growth defect PMID:16729036
- HSL7: null, classical genetics, permissive temperature (28°C), no growth on CaCl2 at both 28 deg C and 37 deg C PMID:10407278
- HSV2: null, homozygous diploid, systematic mutation set, moderate growth defect PMID:16729036; null, systematic mutation set PMID:23026396
- HTZ1: null, homozygous diploid, systematic mutation set, strong growth defect PMID:16729036; null, systematic mutation set PMID:23026396
- HUR1: null, systematic mutation set PMID:23026396
- IBA57: null, systematic mutation set PMID:23026396
- IMP21: null, homozygous diploid, systematic mutation set, strong growth defect PMID:16729036; null, systematic mutation set PMID:23026396
- ISA1: null, homozygous diploid, systematic mutation set, strong growth defect PMID:16729036; null, systematic mutation set PMID:23026396
- ISA2: null, homozygous diploid, systematic mutation set, strong growth defect PMID:16729036
- IWR1 (Iwr1p): null, classical genetics PMID:18628907
- IXR1 (DNA-binding transcription repressor IXR1): null, homozygous diploid, systematic mutation set, moderate growth defect PMID:16729036
- KRE1: null, homozygous diploid, systematic mutation set, moderate growth defect PMID:16729036
- KRE28: null, homozygous diploid, systematic mutation set, strong growth defect PMID:16729036
- LEO1: null, homozygous diploid, systematic mutation set, moderate growth defect PMID:16729036
- LSM1: null, classical genetics PMID:18628907; null, systematic mutation set PMID:23026396
- LSM7: null, homozygous diploid, systematic mutation set, strong growth defect PMID:16729036; null, systematic mutation set PMID:23026396
- LST7: null, homozygous diploid, systematic mutation set, moderate growth defect PMID:16729036
- LTE1: null, homozygous diploid, systematic mutation set, moderate growth defect PMID:16729036; null, systematic mutation set PMID:23026396
- MAC1: null, homozygous diploid, systematic mutation set, moderate growth defect PMID:16729036
- MAF1: null, homozygous diploid, systematic mutation set, moderate growth defect PMID:16729036
- MCD4: reduction of function, classical genetics PMID:10514566
- MCM1: reduction of function, classical genetics PMID:16278448
- MDM20: null, classical genetics PMID:12783868
- MED2: null, classical genetics PMID:18628907
- MIH1: null, homozygous diploid, systematic mutation set, moderate growth defect PMID:16729036
- MKS1: null, homozygous diploid, systematic mutation set, strong growth defect PMID:16729036
- MMM1: null, homozygous diploid, systematic mutation set, strong growth defect PMID:16729036; null, systematic mutation set PMID:23026396
- MNR2: null, homozygous diploid, systematic mutation set, strong growth defect PMID:16729036; null, systematic mutation set PMID:23026396
- MON2: null, homozygous diploid, systematic mutation set, strong growth defect PMID:16729036; null, systematic mutation set PMID:23026396
- MRP10: null, homozygous diploid, systematic mutation set, strong growth defect PMID:16729036
- MSD1: null, homozygous diploid, systematic mutation set, strong growth defect PMID:16729036
- MSN5 (karyopherin MSN5): null, homozygous diploid, systematic mutation set, strong growth defect PMID:16729036
- NAT3: null, classical genetics PMID:12783868
- NBP2: null, homozygous diploid, systematic mutation set, strong growth defect PMID:16729036
- NCL1: null, classical genetics PMID:18628907
- OPI1: null, homozygous diploid, systematic mutation set, strong growth defect PMID:16729036
- OPI8: null, homozygous diploid, systematic mutation set, strong growth defect PMID:16729036
- OPI9: null, homozygous diploid, systematic mutation set, strong growth defect PMID:16729036
- PAA1 (polyamine acetyltransferase): null, classical genetics PMID:18628907
- PAC10: null, homozygous diploid, systematic mutation set, moderate growth defect PMID:16729036
- PAF1: null, homozygous diploid, systematic mutation set, strong growth defect PMID:16729036
- PAR32: null, homozygous diploid, systematic mutation set, strong growth defect PMID:16729036; null, systematic mutation set PMID:23026396
- PBS2: null, homozygous diploid, systematic mutation set, strong growth defect PMID:16729036; null, systematic mutation set PMID:23026396
- PEP3: null, classical genetics PMID:19767828; null, systematic mutation set PMID:23026396
- PEP7: null, systematic mutation set PMID:23026396
- PER1: null, homozygous diploid, systematic mutation set, strong growth defect PMID:16729036
- PGD1: null, homozygous diploid, systematic mutation set, strong growth defect PMID:16729036; null, systematic mutation set PMID:23026396
- PHO2: null, homozygous diploid, systematic mutation set, strong growth defect PMID:16729036; null, systematic mutation set PMID:23026396
- PHO23: null, homozygous diploid, systematic mutation set, strong growth defect PMID:16729036; null, systematic mutation set PMID:23026396
- PHO4: null, homozygous diploid, systematic mutation set, strong growth defect PMID:16729036; null, systematic mutation set PMID:23026396
- PHO80: null, classical genetics PMID:12077337; null, systematic mutation set PMID:23026396
- PHO84: null, homozygous diploid, systematic mutation set, strong growth defect PMID:16729036; null, systematic mutation set PMID:23026396
- PHO85: null, classical genetics PMID:12077337; null, homozygous diploid, systematic mutation set, strong growth defect PMID:16729036; null, systematic mutation set PMID:23026396
- PHO86: null, homozygous diploid, systematic mutation set, strong growth defect PMID:16729036; null, systematic mutation set PMID:23026396
- PKR1: null, homozygous diploid, systematic mutation set, strong growth defect PMID:16729036; null, systematic mutation set PMID:23026396
- PLC1: null, classical genetics, pH 7.5 PMID:15866881; null, homozygous diploid, systematic mutation set, moderate growth defect PMID:16729036; null, systematic mutation set PMID:23026396
- PMC1: null, systematic mutation set PMID:23026396; null, homozygous diploid, systematic mutation set PMID:24360837
- PMT1: null, homozygous diploid, systematic mutation set, moderate growth defect PMID:16729036
- PPM1: null, homozygous diploid, systematic mutation set, strong growth defect PMID:16729036
- PPQ1: null, homozygous diploid, systematic mutation set, strong growth defect PMID:16729036; null, systematic mutation set PMID:23026396
- PSP2: null, homozygous diploid, systematic mutation set, moderate growth defect PMID:16729036
- PTC1: null, homozygous diploid, systematic mutation set, strong growth defect PMID:16729036; null, classical genetics PMID:20447276; null, systematic mutation set PMID:23026396
- PTK2: null, classical genetics PMID:18628907; null, systematic mutation set PMID:23026396
- RAD6: null, homozygous diploid, systematic mutation set, strong growth defect PMID:16729036; null, systematic mutation set PMID:23026396
- RAS2 (Ras family GTPase RAS2): null, homozygous diploid, systematic mutation set PMID:24360837
- RAV1 (Rav1p): null, systematic mutation set PMID:23026396
- RAV2: null, homozygous diploid, systematic mutation set, moderate growth defect PMID:16729036
- RCN2: null, homozygous diploid, systematic mutation set, moderate growth defect PMID:16729036
- REF2: null, homozygous diploid, systematic mutation set, moderate growth defect PMID:16729036
- RIM101: null, systematic mutation set PMID:23026396; null, homozygous diploid, increased sensitivity is completely suppressed by the addition of 100 ug/ml cyclosporin A, or by exp PMID:32891431
- RIM13: null, systematic mutation set PMID:23026396; null, homozygous diploid, increased sensitivity is completely suppressed by the addition of 100 ug/ml cyclosporin A, or by exp PMID:32891431
- RIM20: null, systematic mutation set PMID:23026396; null, homozygous diploid, increased sensitivity is completely suppressed by the addition of 100 ug/ml cyclosporin A, or by exp PMID:32891431
- RIM21: null, systematic mutation set PMID:23026396; null, homozygous diploid, increased sensitivity is completely suppressed by the addition of 100 ug/ml cyclosporin A, or by exp PMID:32891431
- RIM8: null, homozygous diploid, systematic mutation set, strong growth defect PMID:16729036; null, systematic mutation set PMID:23026396; null, homozygous diploid, increased sensitivity is completely suppressed by the addition of 100 ug/ml cyclosporin A, or by exp PMID:32891431
- RIM9: null, homozygous diploid, systematic mutation set, strong growth defect PMID:16729036; null, homozygous diploid, increased sensitivity is completely suppressed by the addition of 100 ug/ml cyclosporin A, or by exp PMID:32891431
- ROX3: null, homozygous diploid, systematic mutation set, moderate growth defect PMID:16729036; null, systematic mutation set PMID:23026396
- RPB9: null, homozygous diploid, systematic mutation set, strong growth defect PMID:16729036
- RPL19B: null, homozygous diploid, systematic mutation set, moderate growth defect PMID:16729036
- RPN10: null, homozygous diploid, systematic mutation set, moderate growth defect PMID:16729036
- RPS6A: null, homozygous diploid, systematic mutation set, strong growth defect PMID:16729036; null, systematic mutation set PMID:23026396
- RSM7: null, homozygous diploid, systematic mutation set, strong growth defect PMID:16729036
- RTF1 (RNA polymerase-associated protein): null, homozygous diploid, systematic mutation set, moderate growth defect PMID:16729036; null, systematic mutation set PMID:23026396
- RTS1: null, homozygous diploid, systematic mutation set, strong growth defect PMID:16729036
- RVS161: null, homozygous diploid, systematic mutation set, moderate growth defect PMID:16729036
- RVS167: null, homozygous diploid, systematic mutation set, strong growth defect PMID:16729036
- SAC1: null, homozygous diploid, systematic mutation set, strong growth defect PMID:16729036
- SAC3: null, homozygous diploid, systematic mutation set, strong growth defect PMID:16729036; null, systematic mutation set PMID:23026396
- SAC7: null, homozygous diploid, systematic mutation set, strong growth defect PMID:16729036
- SEH1: null, classical genetics PMID:18628907
- SER2: null, classical genetics, increased sensitivity to CaCl2 based on a reduction in growth relative to the wt strain PMID:42552870
- SGF29: null, homozygous diploid, systematic mutation set, moderate growth defect PMID:16729036; null, systematic mutation set PMID:23026396
- SHP1 (protein phosphatase regulator SHP1): null, homozygous diploid, systematic mutation set, moderate growth defect PMID:16729036
- SHS1: null, homozygous diploid, systematic mutation set, strong growth defect PMID:16729036; null, systematic mutation set PMID:23026396
- SIM1: null, homozygous diploid, systematic mutation set, strong growth defect PMID:16729036
- SIN4: null, homozygous diploid, systematic mutation set, strong growth defect PMID:16729036; null, systematic mutation set PMID:23026396
- SLA1: null, homozygous diploid, systematic mutation set, strong growth defect PMID:16729036
- SMF2: null, homozygous diploid, systematic mutation set, strong growth defect PMID:16729036; null, systematic mutation set PMID:23026396
- SMI1: null, homozygous diploid, systematic mutation set, moderate growth defect PMID:16729036; null, systematic mutation set PMID:23026396
- SNF2: null, homozygous diploid, systematic mutation set, strong growth defect PMID:16729036
- SNF7: unspecified, classical genetics PMID:15925308; null, homozygous diploid, systematic mutation set, strong growth defect PMID:16729036; null, systematic mutation set PMID:23026396
- SNF8: null, homozygous diploid, systematic mutation set, moderate growth defect PMID:16729036; null, systematic mutation set PMID:23026396; null, homozygous diploid, systematic mutation set PMID:24360837
- SPO7: null, homozygous diploid, systematic mutation set, moderate growth defect PMID:16729036; null, systematic mutation set PMID:23026396
- SPT20: null, homozygous diploid, systematic mutation set, strong growth defect PMID:16729036
- SPT4: null, homozygous diploid, systematic mutation set, strong growth defect PMID:16729036
- STP22: null, homozygous diploid, systematic mutation set, strong growth defect PMID:16729036; null, systematic mutation set PMID:23026396; null, homozygous diploid, systematic mutation set PMID:24360837
- SUR1: null, homozygous diploid, systematic mutation set, moderate growth defect PMID:16729036
- SUR2: null, homozygous diploid, systematic mutation set, strong growth defect PMID:16729036; null, systematic mutation set PMID:23026396
- SWA2: null, homozygous diploid, systematic mutation set, moderate growth defect PMID:16729036
- SWF1: null, homozygous diploid, systematic mutation set, strong growth defect PMID:16729036
- SWI3 (Swi3p): null, homozygous diploid, systematic mutation set, moderate growth defect PMID:16729036
- SWI4: null, homozygous diploid, systematic mutation set, strong growth defect PMID:16729036; null, systematic mutation set PMID:23026396; null, homozygous diploid, systematic mutation set PMID:24360837
- TAF14: null, homozygous diploid, systematic mutation set, strong growth defect PMID:16729036
- THO2: null, homozygous diploid, systematic mutation set, strong growth defect PMID:16729036
- THP1: null, homozygous diploid, systematic mutation set, strong growth defect PMID:16729036; null, classical genetics PMID:18628907; null, systematic mutation set PMID:23026396
- TLG2 (t-SNARE syntaxin TLG2): null, classical genetics PMID:18628907; null, systematic mutation set PMID:23026396
- TPS1: null, systematic mutation set PMID:23026396
- TRK1: null, homozygous diploid, systematic mutation set PMID:24360837; null, classical genetics PMID:33640956
- TRK2: null, classical genetics PMID:33640956
- TRS65: null, homozygous diploid, systematic mutation set, moderate growth defect PMID:16729036
- UBP3: null, systematic mutation set PMID:23026396
- UPC2: gain of function, classical genetics, hypersensitive PMID:9696767
- URE2: null, homozygous diploid, systematic mutation set, strong growth defect PMID:16729036; null, systematic mutation set PMID:23026396
- VAM6: null, homozygous diploid, systematic mutation set, strong growth defect PMID:16729036; null, classical genetics PMID:18628907; null, systematic mutation set PMID:23026396
- VAM7: null, homozygous diploid, systematic mutation set, strong growth defect PMID:16729036; null, systematic mutation set PMID:23026396
- VAN1: null, homozygous diploid, systematic mutation set, strong growth defect PMID:16729036
- VCX1: null, classical genetics PMID:8668190
- VMA1: null, homozygous diploid, systematic mutation set, moderate growth defect PMID:16729036; null, homozygous diploid, systematic mutation set PMID:24360837
- VMA10: null, homozygous diploid, systematic mutation set, moderate growth defect PMID:16729036; null, systematic mutation set PMID:23026396
- VMA11: null, homozygous diploid, systematic mutation set, strong growth defect PMID:16729036; null, classical genetics PMID:22230956
- VMA13: null, homozygous diploid, systematic mutation set, moderate growth defect PMID:16729036; null, systematic mutation set PMID:23026396
- VMA16: null, classical genetics PMID:22230956; null, homozygous diploid, systematic mutation set PMID:24360837
- VMA2: null, homozygous diploid, systematic mutation set, moderate growth defect PMID:16729036; null, systematic mutation set PMID:23026396; null, homozygous diploid, systematic mutation set PMID:24360837
- VMA21: null, homozygous diploid, systematic mutation set, moderate growth defect PMID:16729036; null, systematic mutation set PMID:23026396; null, homozygous diploid, systematic mutation set PMID:24360837
- VMA22: null, homozygous diploid, systematic mutation set, moderate growth defect PMID:16729036
- VMA3: null, homozygous diploid, systematic mutation set, moderate growth defect PMID:16729036; null, classical genetics PMID:22230956; null, systematic mutation set PMID:23026396
- VMA4: null, classical genetics, pH 7.5 PMID:11102525
- VMA6: null, homozygous diploid, systematic mutation set, moderate growth defect PMID:16729036
- VMA7 (H(+)-transporting V1 sector ATPase subunit F): null, systematic mutation set PMID:23026396; null, homozygous diploid, systematic mutation set PMID:24360837
- VMA8: null, homozygous diploid, systematic mutation set, moderate growth defect PMID:16729036; null, homozygous diploid, systematic mutation set PMID:24360837
- VMA9: null, classical genetics PMID:14970230
- VOA1: null, systematic mutation set PMID:23026396
- VPH1: null, systematic mutation set PMID:23026396; null, homozygous diploid, systematic mutation set PMID:24360837
- VPH2: null, homozygous diploid, systematic mutation set, moderate growth defect PMID:16729036; null, homozygous diploid, systematic mutation set PMID:24360837
- VPS1: null, systematic mutation set PMID:23026396
- VPS16: null, homozygous diploid, systematic mutation set, strong growth defect PMID:16729036; null, systematic mutation set PMID:23026396
- VPS20: null, homozygous diploid, systematic mutation set, strong growth defect PMID:16729036; null, systematic mutation set PMID:23026396; null, homozygous diploid, systematic mutation set PMID:24360837
- VPS24: null, homozygous diploid, systematic mutation set, strong growth defect PMID:16729036; null, homozygous diploid, systematic mutation set PMID:24360837
- VPS25: null, homozygous diploid, systematic mutation set, strong growth defect PMID:16729036; null, systematic mutation set PMID:23026396
- VPS27: null, homozygous diploid, systematic mutation set, strong growth defect PMID:16729036; null, systematic mutation set PMID:23026396; null, homozygous diploid, systematic mutation set PMID:24360837
- VPS28: null, homozygous diploid, systematic mutation set, moderate growth defect PMID:16729036; null, systematic mutation set PMID:23026396; null, homozygous diploid, systematic mutation set PMID:24360837
- VPS3: null, systematic mutation set PMID:23026396
- VPS33: null, systematic mutation set PMID:23026396
- VPS34: conditional, classical genetics, permissive temperature (24°C) PMID:10905355
- VPS36: null, homozygous diploid, systematic mutation set, strong growth defect PMID:16729036; null, systematic mutation set PMID:23026396; null, homozygous diploid, systematic mutation set PMID:24360837
- VPS38: null, homozygous diploid, systematic mutation set, moderate growth defect PMID:16729036
- VPS4: null, homozygous diploid, systematic mutation set, strong growth defect PMID:16729036
- VPS41: null, homozygous diploid, systematic mutation set, strong growth defect PMID:16729036
- VPS45: null, homozygous diploid, systematic mutation set, strong growth defect PMID:16729036
- VPS5: null, systematic mutation set PMID:23026396
- VPS51: null, systematic mutation set PMID:23026396
- VPS52: null, homozygous diploid, systematic mutation set, moderate growth defect PMID:16729036; null, systematic mutation set PMID:23026396
- VPS53: null, homozygous diploid, systematic mutation set, moderate growth defect PMID:16729036; null, classical genetics PMID:18628907; null, systematic mutation set PMID:23026396
- VPS54: null, homozygous diploid, systematic mutation set, moderate growth defect PMID:16729036
- VPS9: null, systematic mutation set PMID:23026396
- VRP1 (Vrp1p): null, homozygous diploid, systematic mutation set, strong growth defect PMID:16729036
- YBR134W: null, homozygous diploid, systematic mutation set, strong growth defect PMID:16729036
- YCK3 (casein kinase YCK3): null, homozygous diploid, systematic mutation set, strong growth defect PMID:16729036; null, systematic mutation set PMID:23026396
- YCL007C: null, homozygous diploid, systematic mutation set, moderate growth defect PMID:16729036; null, systematic mutation set PMID:23026396
- YCL046W: null, systematic mutation set PMID:23026396
- YDL023C: null, homozygous diploid, systematic mutation set, strong growth defect PMID:16729036; null, systematic mutation set PMID:23026396
- YDL172C: null, homozygous diploid, systematic mutation set, strong growth defect PMID:16729036
- YDR203W: null, homozygous diploid, systematic mutation set PMID:24360837
- YDR269C: null, homozygous diploid, systematic mutation set PMID:24360837
- YDR271C: null, homozygous diploid, systematic mutation set PMID:24360837
- YEL045C: null, homozygous diploid, systematic mutation set PMID:24360837
- YJR038C: null, systematic mutation set PMID:23026396
- YKL118W: null, homozygous diploid, systematic mutation set, moderate growth defect PMID:16729036; null, homozygous diploid, systematic mutation set PMID:24360837
- YLR252W: null, homozygous diploid, systematic mutation set, strong growth defect PMID:16729036
- YML122C: null, homozygous diploid, systematic mutation set, strong growth defect PMID:16729036; null, systematic mutation set PMID:23026396
- YNL296W: null, homozygous diploid, systematic mutation set, strong growth defect PMID:16729036; null, systematic mutation set PMID:23026396
- YOR331C: null, homozygous diploid, systematic mutation set, strong growth defect PMID:16729036; null, systematic mutation set PMID:23026396
- YPT7: null, homozygous diploid, systematic mutation set, strong growth defect PMID:16729036
- ZDS1 (Zds1p): null, homozygous diploid, systematic mutation set, strong growth defect PMID:16729036; null, classical genetics, erg3 pdr1 pdr3 null mutant background; sensitivity to CaCl2 is rescued by addition of the 1-naphthol PMID:18391444; null, systematic mutation set PMID:23026396
- ZUO1: null, homozygous diploid, systematic mutation set, moderate growth defect PMID:16729036; null, systematic mutation set PMID:23026396

Parent terms: is a resistance to chemicals: decreased
